# membrane protein dislocase activity

Organism: Danio rerio
Source: Gene Ontology annotations
Aspect: molecular function
Evidence codes: IBA biological aspect of ancestor; IEA electronic annotation; ISS sequence or structural similarity

The activity of removing a protein from a membrane, by binding to a transmembrane helical fragment of a tail-anchored protein and releasing it from the the hydrophobic region of one or both lipid bilayers. The reaction is driven by ATP hydrolysis.

Genes annotated directly (3):
- atp13a1 (ATPase 13A1): enables, IBA
- atad1b (ATPase family AAA domain containing 1b): enables, ISS; IEA
- atad1a (ATPase family AAA domain containing 1a): enables, ISS; IEA

Identifier: GO:0140567
Parent terms: is a protein carrier activity; is a ATP-dependent activity
